Organism: Homo sapiens
Source: Probes & Drugs

Targets (11):
- HDAC11 (histone deacetylase 11): biochemical pActivity 7.28
- HDAC4 (histone deacetylase 4): biochemical pActivity 7.28
- HDAC7 (histone deacetylase 7): biochemical pActivity 7.28
- HDAC2 (histone deacetylase 2): biochemical pActivity 7.28
- HDAC1 (histone deacetylase 1): biochemical pActivity 7.28
- HDAC6 (histone deacetylase 6): biochemical pActivity 7.28
- HDAC10 (histone deacetylase 10): biochemical pActivity 7.28
- HDAC9 (histone deacetylase 9): biochemical pActivity 7.28
- HDAC3 (histone deacetylase 3): biochemical pActivity 7.28
- HDAC8 (histone deacetylase 8): biochemical pActivity 7.28
- HDAC5 (histone deacetylase 5): biochemical pActivity 7.28

Compound: PD129271
